Factor: Pdx1 (pancreatic and duodenal homeobox 1)
Species: Rattus norvegicus
Database: ChIP-Atlas target genes
Method: ChIP-seq peaks within 1 kb of the transcription start site, averaged over public experiments; at most 1,000 genes are listed

Genes ranked by mean peak score (1000):
Ing3, Depp1, Fam161a, Clstn3, Shisa7, Ncaph2, Lmf2, Usp30, Pbx4, Zfp667, Defb20, Katnal1, Pfdn1, Tmed2, Hip1, Lrrfip1, Ins1, Eif6, LOC499584, Fam149b1, Med23, Dap, Akirin2, Tubd1, Rps6kb1,
Fra10ac1, Osbpl9, Dennd6b, Cstf2t, Rnf112, Poldip3, Utp3, Mrpl21, Ighmbp2, Rdm1, Lin28a, Tti2, B4galt7, Ppp6r3, Thumpd1, C19h16orf86, Enkd1, Siral2, Adnp, Dcaf11, Krr1, Taco1, Rnf216, Sf3b6, Zfhx4,
Gtf3c6, Sec16a, Srrm3, Casr, Ext1, Rnf4, Ddx55, Nfkbil1, Atp6v1g2, Arl14ep, Syt7, Slc2a4, Dcp1a, Trmu, Hexim2, Cdk19, Cops2, Aldoart2, Gne, Vps51, Pcid2, Cul4a, Cnot1, Mrps31, Ccp110,
Pprc1, Cul2, Suclg2, Timm10, Prrg2, Nosip, Tut1, Ogt, Frg1, Mrps33, Ints4, Iapp, Ints10, Adrm1, C11h3orf38, Adprs, Rpl37, Prcc, Palb2, Dctn5, Selenok, Polr1h, Ndufc2, Uspl1, Nme1,
Pex3, Dstyk, Adat2, Dus1l, Slc33a1, Nup54, Cenpu, Acp2, Rnf185, Med17, Gtf2h4, Ndufs3, Kbtbd4, Mtif2, H4c14, Mob4, Stat3, Capn15, Fcsk, Rangap1, Proser1, Dcaf10, Nhsl3, Wwox, Nip7,
Kdm3a, Dpy19l4, Cog8, Bod1, Fmc1, Agbl5, Chchd3, Atp2a1, Tmem101, Coasy, Atp5mc2, Srp9, Alkbh3, Ndufaf1, Tkfc, Ddb1, Wdr31, Sf3a3, Ddx46, Zfp707, Nsfl1c, Mrps18c, Helq, Pten, Opa1,
Ndufs7, Exosc4, Cltc, Otub1, Ncbp3, Rpl3, Nsa2, Gfm2, Uqcc3, Rgs21, Tcerg1, Zmpste24, Ubqln4, Snrnp200, Lamtor2, Gins3, Dmap1, Tchp, Zfp354a, Mapkapk5, Srp19, Rttn, Rps17, Ndufaf5, Esf1,
Eapp, Polr2j, Slc39a13, Wars2, Clns1a, Tmem252, Trpm7, Mrps23, Bms1, Flad1, Nudt13, Denr, Tmem134, Gpatch4, Shank2, Kctd5, Ap4e1, Tab1, Mrpl1, Ca11, Anapc10, Abce1, Rabl2, Gtf2h2, Lta4h,
Pigq, Rab33b, Top1mt, Scrib, M6pr, Lrriq3, Fpgt, Ccdc107, Zfat, Mrps25, Dhx8, Ddx23, Tmem167b, Stx18, Ccz1, Mrpl30, Rps6kb2, Them4, Spopfm2l2, Med27, Ankle2, Tbck, Rbks, Babam2, Aimp1,
Rufy3, Prlr, C1h9orf85, Abhd17b, Rpl27, Rfx3, Tob2, Ndufv1, Cnot6, Ulk2, Men1, Gucd1, Snx18, C10h17orf75, Timm21, Sec13, Slc3a2, Sec22b, Mtf2, Tnrc18, Pcbp2, Gnb2, Cdhr1, Actr3, Pus10,
Pex13, Trub2, Rpl18, Coq4, Calm1, Aqr, Vps37d, Snx17, Nek4, Letmd1, Eif2b4, Htra2, Eif3f, Aup1, Rgl2, Rps20, Arhgap10, Tars2, Polr3e, Trmt13, Slc44a1, Sass6, Pum3, Phlda1, Gucy2c,
Mettl9, Calcoco1, Mtmr9, Cep78, C16h19orf44, Plcb3, Rmp24, Gosr1, Calr3, Ppp1cc, Icam5, Chchd5, Pcsk5, Nipsnap2, Cox19, Psmd2, Hoxc9, Zfp317, Zfp112, Ptcd2, Polr3b, Mrps27, Snapin, Mkrn2, Hif1an,
Defb29, Slx4ip, Ppp1r14c, Mkks, Dgat1, Dhx16, Clpb, Tomm40, Ep400, Thoc1, Zbtb45, Ywhaz, Mrpl24, Mettl25, Ccdc59, Zcchc8, Snrnp27, Rdh14, Apba1, Pofut1, Plagl2, Sema3a, Hsph1, Cabin1, Rrp1,
Wdr24, Ints5, Abcb8, Yipf2, Timm29, St18, Ncln, Zcchc4, Ermp1, Rpl26, Ctu1, Crem, Cabp1, Rcan1, Psmd3, Ubac1, Sdad1, Retsat, Otud7b, Mrpl44, Elmod3, Dhx38, Tbc1d7, Nop2, Mcrs1,
Raf1, Lsg1, Slc30a8, Prr13, Rpl9, Lias, Api5, Tbc1d19, Stau1, Pcm1, Dusp23, Clcc1, Acss2, Zfp579, Nop14, Grk4, Ddx47, Slc7a6os, Prmt7, Hspe1, Hspd1, Grm3, Snrpa1, Agk, Rps19bp1,
Ube2g1, Rptor, Uchl5, Ubqln1, Ro60, Lrwd1, Chordc1, Alkbh4, Psmb6, Psmb6l1, Eml2, Hist1h2bq, Pigc, Orc5, Tufm, Psmd5, Alg14, Stoml2, Pfdn5, Tmbim4, Psmd9, Slc15a4, Phb1, Mrpl19, Dcdc1-ps1,
Crls1, Erlin2, Acad9, Sec24a, Sar1b, Bub1b, Top3b, Tmtc3, Secisbp2, Rabac1, Eif2b3, Cep290, Tmem138, Sharpin, Maf1, Eef1e1, Cuedc2, Timm13, Tex10, Tcea1, Rpp30, N4bp2l2, Dpm3, Adh1c, Mad1l1,
Jrk, Eif4a2, Tomm22, Sppl2a, Xrn1, Uhrf2, Taf5, Parl, Cdk12, Ywhaq, Mrpl16, Mphosph10, Mcee, Fzd1, Zfyve27, Trmt2a, Ranbp1, Mon1b, Fam227b, Necap1, Wnt11, Slc35b2, Mlec, Vars1, Ube2n,
Smim12, Ube2l6, Rexo1, Cdipt, Ppp1r12b, Kmt5c, Cxxc1, Sptlc1, Ric8b, Naa35, Ncam2, Gtf3c3, Rps23, Ist1, Bag6, Tjp3, Pax6, Prorsd1, Ccdc174, Dynlt2, Map3k11, Trabd, Dclk1, Cep97, Ap2s1,
Sh3bp5, Psmb2, Psat1, Prkab2, Ess2, Ublcp1, Rit2, Mul1, Diaph1, Tor2a, Mlst8, Hoxc10, Cluh, Rps15, Cdc73, Banp, Spns1, Atp9b, Zfpl1, Pdcd5l1, C7h8orf76, Polr3f, Ndufa12, Cdca5, Tmem222,
Taf9, Rpl34, Rad17, Mrpl12, C1ql4, Ak6, Snx27, Tada3, Mmachc, Ccdc163, Arpc4, Vmp1, Tmem186, Ptrh2, Pmm2, Fam8a1, Amdhd2, Tbcd, Eloa2l, Drc8, Erlec1, Asb3, Wwp2, Vangl2, Zfp580,
Wbp2, Rcc1l, Mrpl34, Hddc3, Fam168b, Erlin1, Rps26, Rsbn1, Amz2, Rps3, Coil, Zfp672, Btrc, Ppp4r3b, Klhdc10, Eif1ad, Banf1, Adgrl1, Tyw2, Mcm7, Ap4m1, Wtap, 9530082P21Rikl, Hikeshi, Kiaa0319l,
Timm44, Spcs2, Eif4enif1, Hus1, Josd2, Tfip11, Poll, Dpcd, Tpm1, Pnpla1, Mdm4, Gfm1, Ccdc62, Arfgap2, Styxl1, Rbm48, Pex1, Mdh2, Anapc5, C10h17orf58, Dguok, Itpr1, Eif4h, Creld2, Ccnc,
Brf2, Bloc1s6, Alg12, Rimbp2, Gpn3, Fam216a, Zer1, Lmnb1, Irs2, Cep120, Polq, Trib1, Scd2, Pou6f2, Calm3, Prkdc, Mcm4, Gorasp2, Cct6a, Sdccag8, Rtel1, Pdss2, Commd9, Atg101, Fis1,
Ift56, Sympk, Foxa3, Ccdc126, Birc5, Dcps, Lcmt1, Tsnaxip1, Ranbp10, Rad54l, Dtx2, Vezf1, Dhx33, Vps25, Hormad2, Exoc6, Snap47, Slc48a1, Rhot1, Jmjd4, Sowahc, Septin10, Rpl22l1, Pim3, Zfp846,
Ttc4, Rps27a, Clhc1, Nuf2, Nlrp3, C2cd5, Atmin, Plekhm1, Faf2, Cwc27, B4gat1, Ska2, Prr11, Plekhg2, Uqcc6, Cog7, Atpaf2, Vps18, Slc39a3, Ndufab1, Wdr70, Supt7l, Slc4a1ap, Bcl2l2, Atp5po,
Txndc9, Eif5b, Gid8, Cinp, Cfap20, Smim8, Secisbp2l, Rbbp5, Ppard, Zfp637, Tia1, Rsrc2, Mettl27, Kntc1, Zng1a, Atf1, Ssbp1, Hap1, Gemin7, Zfp385d, Ppp1r37, Lrrc59, Fam220a, Srrd, Rpl38,
Ahcyl2, Slc25a16, Zc3h6, Msh5, Aar2, Nudt9, Xpnpep3, Ttl, Tp53inp2, St13, Rbsn, Polr3k, Ankrd46, Tbc1d10b, Pdp1, Nars1, Tbc1d12, Xtbd1, Bub3, Tmem242, Snrpe, Smarcal1, Get1, Ankrd40, Pola2,
Lsm5, Hemk1, Esyt2, Unc5d, Tmem160, Rcor2, Cfap418, Dnajb12, Srpra, Satb2, Tigd5, Rbbp4, Lmtk2, Cdk5, Sumf1, Lrrc51, Rbm34, Etv6, Csnk1a1, Ccnt2, Ccng2, Acbd6, Rpia, Phf12, Pde12,
Dffa, Atl3, Zscan21, Rrp8, Mtmr11, Med31, Ilk, Zfp398, Polr1b, Atad1, Aftph, Sh3gl1, Rab1a, Ppp2r5b, Ndufb7, Ifrd2, Gtpbp1, Cox18, Zbtb21, Tk1, Setd4, Gstcd, Dexi, Anapc15, Afmid,
Hspa5, Crtc2, Atp6v1f, Ap1m1, Ppil4, Lars1, Gtpbp2, Cyb5d2, Arg1, Xkr5, Pcsk2, Ndrg1, Lmx1b, Kif3b, Bbs4, Ago1, Wbp4, Rbm42, Ndufb8, Gde1, Uqcc4, C1h10orf88, Rasgrp3, Mif4gd, Mapk1,
Coq5, Tubgcp5, Mettl25b, Isg20l2, Dgkz, Cdk5rap1, Spry1, Psgb1, Nxt1, Nkd2, Gtpbp3, Ybx2, Rgs9, Mettl23, Lancl2, Jmjd6, Dnajc24, Trim50, Tmem115, Skic2, Nr4a1, Nelfe, Slc71a2, Kat8, Golga1,
Fitm2, Ttbk2, Ncald, Gcgr, Zfp180, Rrp15, Ndufb5, Mrpl47, Zfyve28, Zfp319, Vmac, Usb1, Rab40c, Ndufa11, Slc68a1, Lasp1, Clcn7, Rnf7, Isy1, Arhgap22, Ube2q1, Tpst1, Tom1l2, Tmem127, Prkce,
Phlpp1, Ikzf5, Drc3, Ciao1, Bloc1s5, Acadsb, Zfp668, Zbtb40, Uba1, Ggnbp2, Fem1c, Vrk3, Rpgrip1l, Psmb3, Naa38, Mrpl20, Fto, Eloc, Cyb5d1, Vav3, Supv3l1, Specc1, Snapc4, Sik1, Sec11a,
Psmd8, Mrpl23, Eefsec, Det1, Tmco1, Sod2, Naa20, Fbxo25, Ankrd13d, Aacs, Tmem248, Tma16, Prkrip1, P2rx4, Os9, Ndufs4, Me2, Hs6st1, Cdk4, Arl8b, Ube2b, Slc25a19, Rplp0, Rpl5, Rasa3,
Psmd7, Polr2k, Cdk5rap3, Dcph1, Tnpo2, Smarcd2, Smarcd1, Rhoq, Pik3r3, Pgam5, Nxph3, Kcnj10, Stpg2, Sh3glb1, Nup205, Hps5, Gtf2h1, Fahd2a, Eif3g, Eif2d, Efcab7, Dnajc9, Dhodh, Csrnp2, Ift38,
Casc3, Zup1, Vamp1, Ubn1, Tfpt, Snrpb2, Prpf31, Lman2, Kcna5, Ide, Heatr6, Gpkow, Glyr1, Cwf19l2, Aak1, Uckl1, Rad1, Prim1, Pde7b, Napg, Mef2a, Cry1, Cactin, Brix1, Ap3m2,
Yipf6, Terf2, Slco1a4, Prep, Dym, Cops4, Commd2, Akap10, Tmem209, Syngr1, Ssmem1, C2h1orf52, Pum1, Pip4p2, Mrpl58, Lrrtm2, Ddx18, Ahctf1, Abtb1, Tspan4, Rpl29, Rnf144a, Polr2l, Nomo1, Mitd1,
Kansl3, D2hgdh, Ccdc91, Actr6, Utp23, Scml4, Rnf115, Rhbdl2, Polr3c, Pih1d2, Nkapd1, Ndufv3, Mrps30, Iftap, Hars2, Hars1, Golgb1, Gcn1, Eef1akmt2, Cbx5, Stx8, Smim26, Rnf6, Psmc4, Matcap1,
Dusp4, Cfap52, Carnmt1, B3gat3, Adprh, Zkscan1, Tle4, Tatdn3, Rbck1, Nudcd1, Nsl1, Myrf, Klhl24, Eny2, Ctbp1, Commd7, Arf4, Vps4a, Txnl4a, RT1-S2, Rpl28, Naa12, Ppp6c, Ipo13, Inppl1
